# actin filament severing activity

Organism: Macaca mulatta
Source: Gene Ontology annotations
Aspect: molecular function
Evidence codes: IEA electronic annotation

Binding to an actin subunit and promoting its dissociation from an actin filament by a local change in actin subunit conformation and orientation, and severing of filaments.

Genes annotated directly (1):
- DSTN (destrin, actin depolymerizing factor): enables, IEA

Identifier: GO:0003789
Synonyms: actin depolymerizing activity
Parent terms: is a protein-containing complex destabilizing activity
